# MP:0000136 abnormal microglial cell morphology

Organism: Mus musculus
Source: Enrichr library MGI Mammalian Phenotype 2017
Set type: genes associated with a phenotype

Genes (28):
Clp1, Neu1, Ptpn6, Idua, Csf1, Cntf, Ldlr, Arsg, Plp1, Il4, Sumf1, Abcd2, Abcd1, Cd81, Hoxb8, Il34, Arsa, Spi1, Ctsd, Cd200, Spp1, Kcna5, INS, Galc, Il6,
Tyrobp, Acp2, Il18
